# CA4_194, allen brain

Organism: Homo sapiens
Source: Human Reference Atlas ASCT+B tables
Organ: allen brain
References: Siletti, Kimberly et al. 2022. "Transcriptomic diversity of cell types across the adult human brain." bioRxiv. https://doi.org/10.1101/2022.10.12.511898; https://doi.org/10.1101/2022.10.12.511898

Gene markers (3):
- BBLN (bublin coiled coil protein)
- HOPX (HOP homeobox)
- RPL26 (ribosomal protein L26)

Located in: hippocampal gyrus (formation)
